olefinic compound metabolic process
Xenopus tropicalis, Gene Ontology annotations

The chemical reactions and pathways involving an olefinic compound, any compound which contains a carbon-carbon double bond (aka C=C).

Identifier: GO:0120254
Synonyms: alkene substituted compound metabolic process; alkene substituted compound metabolism
Parent terms: is a metabolic process
Child terms with annotated genes: arachidonate metabolic process (40); cortisol metabolic process (9); progesterone metabolic process (6); retinol metabolic process (12); retinal metabolic process (5)
Aspect: biological process
Evidence codes: IEA electronic annotation

Genes annotated directly (1):
- rpe65 (retinal pigment epithelium-specific protein 65kDa): acts upstream of or within, IEA

Further genes annotated to more specific terms (71):
adh1, adh1a, adh1b, adh1c, adh6, adh7, alox12b, alox15b, alox5, arhgdig, bco1, bco2, bco2l, cyp11a1, cyp17a1, cyp1a1, cyp1b1, cyp1c1, cyp1d1, cyp21a2, cyp24a1, cyp27a1, cyp27a1.3, cyp27c1, cyp2a13l,
cyp2a6.2, cyp2a6.3, cyp2a6.4, cyp2a6.5, cyp2a6.6, cyp2a6.7, cyp2a6.8, cyp2c37, cyp2c8, cyp2c8.2, cyp2c8l, cyp2d6, cyp2g1, dagla, daglb, il17d, LOC100145323, LOC100486839, LOC100494106, LOC100494678, LOC100495359, LOC100496875, LOC100496967, LOC100497808, LOC100497899,
LOC101731070, LOC101731511, LOC105946059, LOC116406634, LOC116406635, LOC116406636, LOC116407844, lrat, MGC69353, pnpla8, ptgs1, ptgs2, rdh10, rdh13, rdh8, retsat, XB5761350, XB5769266, XB5798854, XB5880541, XB5919979
